Gene set: PALLD
Species: Homo sapiens
Database: Harmonizome dataset Pathway Commons Protein-Protein Interactions
Description: palladin, cytoskeletal associated protein. This gene encodes a cytoskeletal protein that is required for organizing the actin cytoskeleton. The protein is a component of actin-containing microfilaments, and it is involved in the control of cell shape, adhesion, and contraction. Polymorphisms in this gene are associated with a susceptibility to pancreatic cancer type 1, and also with a risk for myocardial infarction. Alternative splicing results in multiple transcript variants. [provided by RefSeq, Oct 2009] (NCBI Entrez Gene Database, 23022)
Link: http://www.ncbi.nlm.nih.gov/gene/23022
Set type: interacting protein
Association: protein-protein associations from low-throughput or high-throughput protein-protein interaction data
Measurement: association by data aggregation

Genes (19):
IGBP1, ACOX1, SRC, SARS1, PDLIM3, ITGB5, SORBS2, DSTN, CDK1, NCKIPSD, HSPB1, AKT1, ACTN1, ACTN2, NDUFV1, LIG4, EZR, ISG15, UBC
